# DNA replication

Organism: Arabidopsis thaliana
Source: Gene Ontology annotations
Aspect: biological process
Evidence codes: IBA biological aspect of ancestor; IEA electronic annotation; IMP mutant phenotype; IPI physical interaction; ISS sequence or structural similarity

The cellular metabolic process in which a cell duplicates one or more molecules of DNA. DNA replication begins when specific sequences, known as origins of replication, are recognized and bound by the origin recognition complex, and ends when the original DNA molecule has been completely duplicated and the copies topologically separated. The unit of replication usually corresponds to the genome of the cell, an organelle, or a virus. The template for replication can either be an existing DNA molecule or RNA.

Genes annotated directly (17):
- AT1G79950 (RAD3-like DNA-binding helicase protein): involved in, IMP PMID:25516598; IMP PMID:25595823
- CDT1A (CDT1-like protein A): acts upstream of or within, IMP PMID:15928083
- CDT1B (CDT1-like protein B): acts upstream of or within, IMP PMID:15928083
- EDA35 (temperature sensing protein-like protein): acts upstream of or within, IMP PMID:30484867; IPI with MCM4 PMID:30484867; IPI with PRL PMID:30484867
- emb2411 (DNA replication helicase): involved in, IMP PMID:26951435; IEA
- ETG1 (E2F target protein 1 (ETG1)): acts upstream of or within, IMP PMID:18528439
- LIG1 (DNA ligase 1): involved in, IMP PMID:19558640
- MCM4 (Minichromosome maintenance (MCM2/3/5) family protein): acts upstream of or within, IPI with EDA35 PMID:30484867 | involved in, IEA
- ORC1A (origin recognition complex 1): acts upstream of or within, ISS PMID:16179646
- ORC1B (origin of replication complex 1B): acts upstream of or within, ISS PMID:16179646
- ORC2 (origin recognition complex second largest subunit 2): acts upstream of or within, ISS PMID:7502077 | involved in, IEA
- ORC3 (origin recognition complex subunit 3): acts upstream of or within, ISS PMID:7502077 | involved in, IEA
- ORC4 (origin recognition complex subunit 4): acts upstream of or within, ISS PMID:16179646 | involved in, IEA
- ORC5 (origin recognition complex protein 5): acts upstream of or within, ISS PMID:16179646 | involved in, IEA
- ORC6 (origin recognition complex protein 6): acts upstream of or within, ISS PMID:16179646 | involved in, IEA
- RNR1 (ribonucleotide reductase 1): acts upstream of or within, IMP PMID:17346262
- TSO2 (Ferritin/ribonucleotide reductase-like family protein): acts upstream of or within, IMP PMID:16399800

Genes annotated directly: involved in, IEA (35):
- POLGAMMA2 (polymerase gamma 2)
- PRL (Minichromosome maintenance (MCM2/3/5) family protein)
- MCM3 (Minichromosome maintenance (MCM2/3/5) family protein)
- MCM6 (minichromosome maintenance (MCM2/3/5) family protein)
- AT1G30680 (toprim domain-containing protein)
- STI (AAA-type ATPase family protein)
- DPB2 (DNA polymerase epsilon subunit B2)
- MCM5 (Minichromosome maintenance (MCM2/3/5) family protein)
- TIL1 (DNA polymerase epsilon catalytic subunit)
- POLGAMMA1 (polymerase gamma 1)
- TTN10 (GINS complex protein)
- MCM10 (minichromosome maintenance 10)
- AT4G18590 (Nucleic acid-binding, OB-fold-like protein)
- AT1G24290 (AAA-type ATPase family protein)
- PSF2 (PSF2)
- RFC2 (replication factor C 2)
- AT3G52630 (Nucleic acid-binding, OB-fold-like protein)
- POLD2 (DNA polymerase delta small subunit)
- ICU2 (DNA-directed DNA polymerase)
- AT1G14460 (AAA-type ATPase family protein)
- EMB2775 (ATPase family associated with various cellular activities (AAA))
- MCM2 (minichromosome maintenance (MCM2/3/5) family protein)
- AT4G32700 (MUS308 and mammalian DNA polymerase-like protein)
- AT3G55490 (GINS complex protein)
- PSF1 (partner of SLD five 1)
- AT4G24790 (AAA-type ATPase family protein)
- AT4G18820 (AAA-type ATPase family protein)
- AT5G45720 (AAA-type ATPase family protein)
- RFC1 (replication factor C1)
- POLD4 (polymerase delta 4)
- POLA2 (DNA polymerase alpha 2)
- RFC3
- POLD3 (DNA-directed DNA polymerase)
- TIL2 (DNA polymerase epsilon catalytic subunit)
- EMB1968 (ATPase family associated with various cellular activities (AAA))

Genes annotated directly: involved in, IEA; IBA (17):
RECQL2, RPA70C, RECQ4A, RPA32B, AT5G52950, MTSSB, RECQ4B, RPA2, RPA70D, AT3G18580, RPA1A, AT4G19130, PTAC9, OSB1, RPA70B, OSB4, OSB3

Genes annotated directly: involved in, IBA (8):
- AT1G27880 (DEAD/DEAH box RNA helicase family protein)
- AT1G52950 (Nucleic acid-binding, OB-fold-like protein)
- AT2G05642 (Nucleic acid-binding, OB-fold-like protein)
- RECQI1 (RECQ helicase l1)
- RecQl3 (DEAD/DEAH box RNA helicase family protein)
- RECQSIM (RECQ helicase SIM)
- TOP1ALPHA (DNA topoisomerase I alpha)
- TOP1BETA (DNA topoisomerase 1 beta)

Further genes annotated to more specific terms (62):
ABAP1 AT1G07270 AT1G34380 AT1G49250 AT1G49980 AT1G78790 AT1G79150 AT2G25100 AT3G02820 AT3G42660 AT3G52050 AT3G54750 AT5G07810 AT5G26680 AT5G50930 AT5G52800 AT5G63960 ATE2F2 ATIM BIN4 CDC2 CDC45 CDC6 CDKB1;1 CHR18
CKS1 CYCA2;1 CYCA2;3 CYCD5;1 DEL1 DPB EMB2813 EME1A EME1B FZR2 ILP1 KAK KRP2 LIG6 MMZ1 MMZ2 MMZ3 NF-YB11 PCNA1 PCNA2 POLA3 POLH RAD51 REV1 REV3
RHL1 RHL2 RID3 SIM SLD5 TCP15 TOP6B TSK UBC35 UBC36 UEV1D-4 UVI4

Identifier: GO:0006260
Parent terms: is a DNA metabolic process
Child terms with annotated genes: DNA-templated DNA replication (91); DNA damage tolerance (15); DNA replication, removal of RNA primer (1); DNA synthesis involved in DNA replication (8)
